Gene list: B3GALNT1
Species: Homo sapiens
Database: Enrichr library BioPlex 2017
Set type: proteins that physically interact with the named protein or belong to its complex
Resource: http://bioplex.hms.harvard.edu/

Genes (20):
KPRP, DUSP14, CPA4, ALOXE3, PKP3, CST6, DSG4, H1-5, LORICRIN, CST1, FUT8, SELENBP1, NMU, AMY1C, RNASE7, LRRC15, CST4, FAM3C, TGM1, ZG16B
